Organism: Homo sapiens
Source: miEAA, GO Annotations indirect mature

microRNAs (967):
hsa-miR-1273h-5p hsa-miR-1289 hsa-miR-302f hsa-miR-6759-5p hsa-miR-5681a hsa-miR-16-1-3p hsa-miR-6124 hsa-miR-6089 hsa-miR-769-3p hsa-miR-1248 hsa-miR-6504-5p hsa-miR-6749-5p hsa-miR-103a-3p hsa-miR-1910-3p hsa-miR-183-5p hsa-miR-3199 hsa-miR-505-3p hsa-miR-411-5p hsa-miR-6745 hsa-miR-3157-5p hsa-miR-599 hsa-miR-6812-5p hsa-miR-1322 hsa-miR-4500 hsa-miR-588
hsa-miR-6848-5p hsa-miR-4801 hsa-miR-449a hsa-miR-668-5p hsa-miR-6740-5p hsa-miR-3169 hsa-miR-6511a-5p hsa-miR-4789-3p hsa-miR-708-5p hsa-miR-505-5p hsa-miR-378a-5p hsa-miR-4632-3p hsa-miR-874-5p hsa-miR-1915-3p hsa-miR-645 hsa-miR-4742-5p hsa-let-7i-5p hsa-miR-541-3p hsa-miR-5703 hsa-miR-578 hsa-miR-6727-3p hsa-miR-4717-3p hsa-miR-486-3p hsa-miR-3120-5p hsa-miR-198
hsa-miR-4695-5p hsa-miR-5589-5p hsa-miR-124-5p hsa-miR-4525 hsa-miR-4268 hsa-miR-4648 hsa-miR-301b-5p hsa-miR-375-3p hsa-miR-3122 hsa-miR-525-5p hsa-miR-1-3p hsa-miR-641 hsa-miR-6825-5p hsa-miR-4763-5p hsa-miR-548ay-3p hsa-miR-4652-3p hsa-miR-6728-5p hsa-miR-548ae-3p hsa-miR-877-3p hsa-miR-99a-3p hsa-miR-6792-5p hsa-miR-522-5p hsa-miR-214-3p hsa-miR-6870-5p hsa-let-7e-5p
hsa-miR-3155a hsa-miR-6758-5p hsa-miR-29a-5p hsa-miR-4436b-3p hsa-miR-7162-5p hsa-miR-210-3p hsa-miR-512-3p hsa-miR-423-5p hsa-miR-1976 hsa-miR-660-3p hsa-miR-1275 hsa-miR-100-5p hsa-miR-769-5p hsa-miR-4328 hsa-miR-562 hsa-miR-6796-5p hsa-miR-454-3p hsa-miR-3144-3p hsa-miR-6790-3p hsa-miR-1262 hsa-miR-130b-5p hsa-miR-3190-3p hsa-miR-4638-5p hsa-miR-3180-3p hsa-miR-4503
hsa-miR-516a-3p hsa-miR-6887-5p hsa-miR-30a-5p hsa-miR-5000-3p hsa-miR-5047 hsa-miR-18b-5p hsa-miR-26a-5p hsa-miR-548aj-3p hsa-miR-4658 hsa-miR-6086 hsa-miR-3659 hsa-miR-20a-5p hsa-miR-1293 hsa-miR-488-5p hsa-miR-148b-3p hsa-miR-5007-3p hsa-miR-122b-5p hsa-miR-4533 hsa-miR-452-3p hsa-miR-548d-3p hsa-miR-548at-5p hsa-miR-455-3p hsa-miR-3672 hsa-miR-15a-5p hsa-miR-4446-5p
hsa-miR-3611 hsa-miR-548au-3p hsa-miR-130a-5p hsa-miR-4793-3p hsa-miR-92b-3p hsa-miR-5685 hsa-miR-6885-5p hsa-miR-516b-3p hsa-miR-3622a-3p hsa-miR-6077 hsa-miR-146a-5p hsa-miR-6127 hsa-miR-6867-5p hsa-miR-1265 hsa-miR-96-5p hsa-miR-637 hsa-miR-410-3p hsa-miR-548aa hsa-miR-3614-5p hsa-miR-27a-3p hsa-miR-3689b-3p hsa-miR-301b-3p hsa-miR-7110-5p hsa-miR-302c-3p hsa-miR-550a-3-5p
hsa-miR-373-5p hsa-miR-1279 hsa-miR-6742-5p hsa-miR-197-3p hsa-miR-663a hsa-miR-4723-5p hsa-miR-561-3p hsa-miR-4477a hsa-miR-1296-3p hsa-miR-4747-3p hsa-miR-149-3p hsa-miR-5584-5p hsa-miR-2392 hsa-miR-744-5p hsa-miR-650 hsa-miR-5193 hsa-miR-661 hsa-miR-3663-3p hsa-miR-6765-5p hsa-miR-301a-3p hsa-miR-302a-5p hsa-miR-223-3p hsa-miR-125a-3p hsa-miR-6823-5p hsa-miR-6507-5p
hsa-miR-208b-3p hsa-miR-3136-3p hsa-miR-30c-5p hsa-miR-4701-5p hsa-miR-4436a hsa-miR-370-5p hsa-miR-6869-5p hsa-miR-10b-3p hsa-miR-4692 hsa-miR-3929 hsa-miR-6501-3p hsa-miR-4755-5p hsa-miR-3681-3p hsa-miR-203a-5p hsa-miR-619-5p hsa-miR-182-5p hsa-miR-34a-5p hsa-miR-20b-3p hsa-miR-367-5p hsa-miR-573 hsa-miR-766-3p hsa-miR-6876-5p hsa-miR-4756-3p hsa-miR-363-3p hsa-miR-6778-3p
hsa-miR-590-3p hsa-miR-8078 hsa-miR-1233-5p hsa-miR-362-3p hsa-miR-8071 hsa-miR-3132 hsa-miR-186-3p hsa-miR-6761-5p hsa-miR-6855-3p hsa-miR-6866-5p hsa-miR-1307-3p hsa-miR-6790-5p hsa-miR-4773 hsa-miR-4722-5p hsa-miR-6512-5p hsa-miR-4760-3p hsa-miR-4784 hsa-miR-5088-3p hsa-miR-3120-3p hsa-miR-323a-5p hsa-miR-6798-5p hsa-miR-223-5p hsa-miR-1972 hsa-miR-23b-5p hsa-miR-1264
hsa-miR-548t-3p hsa-miR-552-3p hsa-miR-323a-3p hsa-miR-7153-3p hsa-miR-6736-3p hsa-miR-34c-3p hsa-miR-4458 hsa-miR-2110 hsa-miR-146b-5p hsa-miR-450a-2-3p hsa-miR-484 hsa-miR-4324 hsa-miR-767-3p hsa-miR-6883-5p hsa-miR-302a-3p hsa-miR-7107-3p hsa-miR-603 hsa-miR-6808-5p hsa-miR-5190 hsa-miR-4639-5p hsa-miR-520a-3p hsa-miR-1255a hsa-miR-6499-3p hsa-miR-6500-5p hsa-miR-6771-5p
hsa-miR-6891-5p hsa-miR-93-5p hsa-miR-8485 hsa-miR-509-5p hsa-miR-7705 hsa-miR-7160-5p hsa-miR-6769b-5p hsa-miR-548z hsa-miR-4289 hsa-miR-6748-5p hsa-miR-1297 hsa-miR-6855-5p hsa-miR-1227-3p hsa-miR-21-5p hsa-miR-181a-2-3p hsa-miR-548n hsa-miR-30c-1-3p hsa-miR-4644 hsa-miR-665 hsa-miR-3116 hsa-miR-3689d hsa-miR-495-3p hsa-miR-92a-1-5p hsa-miR-4769-5p hsa-miR-511-3p
hsa-miR-365a-5p hsa-miR-619-3p hsa-miR-6778-5p hsa-miR-4271 hsa-miR-3167 hsa-miR-548f-5p hsa-miR-548m hsa-miR-4745-3p hsa-miR-4527 hsa-miR-6760-5p hsa-miR-3925-3p hsa-miR-3919 hsa-miR-873-3p hsa-miR-4762-3p hsa-miR-5585-3p hsa-miR-6765-3p hsa-miR-548aq-3p hsa-miR-142-3p hsa-miR-26b-5p hsa-miR-6770-5p hsa-miR-6837-3p hsa-miR-30c-2-3p hsa-miR-1206 hsa-miR-4661-3p hsa-miR-3664-3p
hsa-miR-520c-3p hsa-miR-548ap-3p hsa-miR-6878-5p hsa-miR-518e-5p hsa-let-7f-5p hsa-miR-503-5p hsa-miR-761 hsa-miR-4296 hsa-miR-6893-3p hsa-miR-4252 hsa-miR-6720-5p hsa-miR-935 hsa-miR-6887-3p hsa-miR-4425 hsa-miR-4306 hsa-miR-4743-3p hsa-miR-6764-5p hsa-miR-1257 hsa-miR-296-5p hsa-miR-4633-3p hsa-miR-6779-5p hsa-miR-1183 hsa-miR-1288-3p hsa-miR-4281 hsa-miR-30e-5p
hsa-miR-6847-5p hsa-miR-3192-3p hsa-miR-195-5p hsa-miR-132-3p hsa-miR-4488 hsa-miR-1908-5p hsa-miR-4514 hsa-miR-4772-3p hsa-miR-3686 hsa-miR-6512-3p hsa-miR-548p hsa-miR-3689c hsa-miR-3613-3p hsa-let-7c-5p hsa-miR-4778-3p hsa-miR-196a-5p hsa-miR-1304-5p hsa-miR-1911-3p hsa-let-7g-5p hsa-miR-4505 hsa-miR-1470 hsa-miR-2467-3p hsa-miR-6829-3p hsa-miR-125a-5p hsa-miR-8070
hsa-miR-3913-5p hsa-miR-1537-5p hsa-miR-4423-5p hsa-miR-4731-3p hsa-miR-548ax hsa-miR-4478 hsa-miR-4477b hsa-miR-2355-5p hsa-miR-6805-5p hsa-miR-23a-5p hsa-miR-4708-3p hsa-miR-7162-3p hsa-miR-216b-5p hsa-miR-3160-3p hsa-miR-5006-3p hsa-miR-4690-3p hsa-miR-8085 hsa-miR-4279 hsa-miR-4714-3p hsa-miR-890 hsa-miR-373-3p hsa-miR-7157-5p hsa-miR-6129 hsa-miR-6074 hsa-miR-6500-3p
hsa-miR-544b hsa-miR-1237-5p hsa-miR-3617-5p hsa-miR-4750-3p hsa-miR-4728-5p hsa-miR-520c-5p hsa-miR-1271-3p hsa-miR-302e hsa-miR-4672 hsa-let-7d-5p hsa-miR-642a-3p hsa-miR-4537 hsa-miR-5089-5p hsa-miR-128-3p hsa-miR-6890-3p hsa-miR-491-5p hsa-miR-129-5p hsa-miR-4634 hsa-miR-654-5p hsa-miR-7843-5p hsa-miR-6513-5p hsa-miR-6787-5p hsa-miR-3162-3p hsa-miR-6815-5p hsa-miR-5196-3p
hsa-miR-218-5p hsa-miR-6780a-3p hsa-miR-4733-3p hsa-miR-6819-3p hsa-miR-4795-5p hsa-miR-208b-5p hsa-miR-4465 hsa-miR-6516-5p hsa-miR-6873-5p hsa-miR-6827-5p hsa-miR-3136-5p hsa-miR-887-5p hsa-miR-5694 hsa-miR-6515-3p hsa-miR-4762-5p hsa-miR-4670-3p hsa-miR-148a-3p hsa-miR-4511 hsa-miR-670-3p hsa-miR-6864-3p hsa-miR-7851-3p hsa-miR-4632-5p hsa-miR-4260 hsa-miR-549a-3p hsa-miR-541-5p
hsa-miR-548at-3p hsa-miR-299-5p hsa-miR-6130 hsa-miR-139-3p hsa-miR-6893-5p hsa-miR-92a-3p hsa-miR-7109-5p hsa-miR-4711-5p hsa-miR-498-5p hsa-miR-377-3p hsa-miR-8052 hsa-miR-1303 hsa-miR-520h hsa-miR-3175 hsa-miR-4320 hsa-miR-6735-5p hsa-miR-99b-3p hsa-miR-216a-5p hsa-miR-4277 hsa-miR-939-5p hsa-miR-506-3p hsa-miR-892c-5p hsa-miR-383-5p hsa-miR-6510-5p hsa-miR-4731-5p
hsa-miR-519c-5p hsa-miR-6841-5p hsa-miR-580-5p hsa-miR-365a-3p hsa-miR-3663-5p hsa-miR-3184-3p hsa-miR-4673 hsa-miR-4697-5p hsa-miR-6838-5p hsa-miR-4793-5p hsa-miR-3925-5p hsa-miR-1825 hsa-miR-6796-3p hsa-miR-558 hsa-miR-1295b-3p hsa-miR-4650-3p hsa-miR-7703 hsa-miR-1277-5p hsa-miR-3192-5p hsa-miR-519d-3p hsa-miR-548t-5p hsa-miR-4736 hsa-miR-4516 hsa-miR-6795-5p hsa-miR-567
hsa-miR-1246 hsa-miR-4307 hsa-miR-8084 hsa-miR-4633-5p hsa-miR-4763-3p hsa-miR-6752-5p hsa-miR-4665-5p hsa-miR-27b-3p hsa-miR-4254 hsa-miR-122b-3p hsa-miR-5008-5p hsa-miR-765 hsa-miR-31-5p hsa-miR-518d-5p hsa-miR-133a-3p hsa-miR-4999-5p hsa-miR-6879-5p hsa-miR-6854-5p hsa-miR-7856-5p hsa-miR-365b-5p hsa-miR-6715b-5p hsa-miR-4290 hsa-miR-584-3p hsa-miR-520e-3p hsa-miR-6753-3p
hsa-miR-6766-5p hsa-miR-4524a-5p hsa-miR-18a-3p hsa-miR-6842-5p hsa-miR-3173-3p hsa-miR-6503-5p hsa-miR-493-5p hsa-miR-1292-5p hsa-miR-130b-3p hsa-miR-369-3p hsa-miR-4745-5p hsa-miR-620 hsa-miR-450b-3p hsa-miR-3910 hsa-miR-3196 hsa-miR-4724-5p hsa-miR-4768-3p hsa-miR-1304-3p hsa-miR-6804-3p hsa-miR-5186 hsa-miR-520f-5p hsa-miR-548x-3p hsa-miR-30b-3p hsa-miR-6884-5p hsa-miR-335-3p
hsa-miR-4434 hsa-miR-6878-3p hsa-miR-596 hsa-miR-144-5p hsa-miR-744-3p hsa-miR-4481 hsa-miR-4700-3p hsa-miR-625-5p hsa-miR-548g-5p hsa-miR-3622b-3p hsa-miR-4457 hsa-miR-6737-5p hsa-miR-583 hsa-miR-485-5p hsa-miR-4654 hsa-miR-6877-3p hsa-miR-6818-5p hsa-miR-5189-3p hsa-miR-6508-5p hsa-miR-4256 hsa-miR-921 hsa-miR-3619-5p hsa-miR-4710 hsa-miR-3174 hsa-miR-335-5p
hsa-miR-1343-5p hsa-miR-6073 hsa-miR-574-5p hsa-miR-4483 hsa-miR-1301-3p hsa-miR-4684-3p hsa-miR-4681 hsa-miR-6886-3p hsa-miR-374a-3p hsa-miR-124-3p hsa-miR-571 hsa-miR-4735-3p hsa-miR-193b-3p hsa-miR-6807-5p hsa-miR-3177-5p hsa-miR-501-5p hsa-miR-6848-3p hsa-miR-6752-3p hsa-miR-4282 hsa-miR-6746-5p hsa-miR-542-3p hsa-miR-2053 hsa-miR-4684-5p hsa-miR-1226-3p hsa-miR-509-3-5p
hsa-miR-4513 hsa-miR-30d-5p hsa-miR-6857-3p hsa-miR-339-5p hsa-miR-4747-5p hsa-miR-6853-3p hsa-miR-6799-5p hsa-miR-876-5p hsa-miR-519b-5p hsa-miR-654-3p hsa-miR-6892-5p hsa-miR-27b-5p hsa-miR-3121-5p hsa-miR-1224-3p hsa-miR-6801-5p hsa-miR-6821-3p hsa-miR-6759-3p hsa-miR-518f-5p hsa-miR-6843-3p hsa-miR-34b-3p hsa-miR-374a-5p hsa-miR-4255 hsa-miR-7704 hsa-miR-7106-3p hsa-miR-152-3p
hsa-miR-4487 hsa-miR-7155-3p hsa-miR-6802-5p hsa-miR-6846-5p hsa-miR-3202 hsa-miR-548h-3p hsa-miR-615-5p hsa-miR-940 hsa-miR-3677-5p hsa-miR-345-5p hsa-miR-582-5p hsa-miR-4779 hsa-miR-5001-3p hsa-miR-425-5p hsa-miR-5196-5p hsa-miR-4645-5p hsa-miR-483-3p hsa-miR-938 hsa-miR-107 hsa-miR-520d-3p hsa-miR-3658 hsa-miR-5692c hsa-miR-4660 hsa-miR-197-5p hsa-miR-4291
hsa-miR-6768-3p hsa-miR-6736-5p hsa-miR-550b-2-5p hsa-miR-6888-3p hsa-miR-499a-5p hsa-miR-6894-3p hsa-miR-4257 hsa-miR-193b-5p hsa-miR-4685-5p hsa-miR-329-3p hsa-miR-550a-5p hsa-miR-3937 hsa-miR-23c hsa-miR-4286 hsa-miR-3941 hsa-miR-4305 hsa-miR-3065-3p hsa-miR-181c-5p hsa-miR-138-1-3p hsa-miR-514a-5p hsa-miR-25-3p hsa-miR-383-3p hsa-miR-4472 hsa-miR-4753-3p hsa-miR-519c-3p
hsa-miR-23a-3p hsa-miR-6785-5p hsa-miR-5582-3p hsa-miR-3145-3p hsa-miR-5011-3p hsa-miR-4329 hsa-miR-297 hsa-miR-4659b-3p hsa-miR-376c-3p hsa-miR-6849-3p hsa-miR-130a-3p hsa-miR-4476 hsa-miR-99b-5p hsa-miR-6753-5p hsa-miR-6889-3p hsa-miR-7974 hsa-miR-508-5p hsa-miR-212-3p hsa-miR-646 hsa-miR-888-5p hsa-miR-6083 hsa-miR-3668 hsa-miR-4726-3p hsa-miR-3679-3p hsa-miR-203a-3p
hsa-miR-548aw hsa-miR-7151-3p hsa-miR-145-5p hsa-miR-6816-5p hsa-miR-1197 hsa-miR-424-5p hsa-miR-6508-3p hsa-miR-3161 hsa-miR-6791-3p hsa-miR-942-3p hsa-miR-1200 hsa-miR-6741-3p hsa-miR-181b-5p hsa-miR-6756-5p hsa-miR-1250-3p hsa-miR-6874-5p hsa-miR-4777-3p hsa-miR-200c-3p hsa-miR-5010-5p hsa-miR-98-5p hsa-miR-301a-5p hsa-miR-6814-5p hsa-miR-23b-3p hsa-miR-519a-3p hsa-miR-6856-5p
hsa-miR-3934-5p hsa-miR-4468 hsa-miR-3150b-3p hsa-miR-616-5p hsa-miR-8065 hsa-miR-432-5p hsa-miR-30b-5p hsa-miR-7977 hsa-miR-510-5p hsa-miR-5572 hsa-miR-449b-5p hsa-miR-543 hsa-miR-4322 hsa-miR-1306-5p hsa-miR-466 hsa-miR-548ah-3p hsa-miR-4714-5p hsa-miR-3150a-3p hsa-miR-7855-5p hsa-miR-6851-5p hsa-miR-581 hsa-miR-1229-3p hsa-miR-3689a-3p hsa-miR-512-5p hsa-miR-515-3p
hsa-miR-3139 hsa-miR-4267 hsa-miR-8063 hsa-let-7a-5p hsa-miR-4691-3p hsa-miR-589-3p hsa-miR-639 hsa-miR-523-5p hsa-miR-640 hsa-miR-5697 hsa-miR-122-5p hsa-miR-19a-3p hsa-miR-4719 hsa-miR-4666b hsa-miR-4438 hsa-miR-153-5p hsa-miR-6780a-5p hsa-miR-642a-5p hsa-miR-106b-5p hsa-miR-7106-5p hsa-miR-3133 hsa-miR-3908 hsa-miR-490-5p hsa-miR-4722-3p hsa-miR-5195-5p
hsa-miR-4475 hsa-miR-24-3p hsa-miR-548aj-5p hsa-miR-370-3p hsa-miR-4701-3p hsa-miR-4704-3p hsa-miR-4262 hsa-miR-4469 hsa-miR-1260b hsa-miR-6828-3p hsa-miR-6741-5p hsa-miR-1538 hsa-miR-449b-3p hsa-miR-4718 hsa-miR-4649-3p hsa-miR-6501-5p hsa-miR-3155b hsa-miR-331-3p hsa-miR-144-3p hsa-miR-6769a-5p hsa-miR-19b-3p hsa-miR-208a-3p hsa-miR-519a-5p hsa-miR-5688 hsa-miR-365b-3p
hsa-miR-548e-3p hsa-miR-6831-5p hsa-miR-1255b-5p hsa-miR-506-5p hsa-miR-296-3p hsa-miR-1267 hsa-miR-4439 hsa-miR-548bb-3p hsa-miR-202-3p hsa-miR-371b-5p hsa-miR-4721 hsa-miR-20b-5p hsa-miR-3124-3p hsa-miR-216a-3p hsa-miR-1292-3p hsa-miR-1270 hsa-miR-95-3p hsa-miR-3920 hsa-miR-150-5p hsa-miR-2467-5p hsa-miR-3149 hsa-miR-520b-3p hsa-miR-6803-3p hsa-miR-1229-5p hsa-miR-5585-5p
hsa-miR-548j-3p hsa-miR-5698 hsa-miR-219b-3p hsa-miR-3118 hsa-miR-101-3p hsa-miR-576-5p hsa-let-7b-5p hsa-miR-302d-3p hsa-miR-377-5p hsa-miR-676-5p hsa-miR-6856-3p hsa-miR-9-5p hsa-miR-5011-5p hsa-miR-147a hsa-miR-155-5p hsa-miR-298 hsa-miR-4504 hsa-miR-548ac hsa-miR-29b-2-5p hsa-miR-7111-5p hsa-miR-328-5p hsa-miR-3616-5p hsa-miR-1290 hsa-miR-6840-3p hsa-miR-572
hsa-miR-3180 hsa-miR-642b-3p hsa-miR-570-3p hsa-miR-181d-5p hsa-miR-429 hsa-miR-4638-3p hsa-miR-4662a-5p hsa-miR-3184-5p hsa-miR-6884-3p hsa-miR-186-5p hsa-miR-4668-5p hsa-miR-8067 hsa-miR-3666 hsa-miR-532-5p hsa-miR-1468-3p hsa-miR-205-5p hsa-miR-4682 hsa-miR-34c-5p hsa-miR-6720-3p hsa-miR-2277-3p hsa-miR-2276-3p hsa-miR-4418 hsa-miR-374b-3p hsa-miR-657 hsa-miR-519b-3p
hsa-miR-192-5p hsa-miR-877-5p hsa-miR-215-5p hsa-miR-4524b-5p hsa-miR-4698 hsa-miR-6882-3p hsa-miR-3664-5p hsa-miR-3616-3p hsa-miR-200b-3p hsa-miR-5692b hsa-miR-340-5p hsa-miR-548x-5p hsa-miR-520a-5p hsa-miR-6880-5p hsa-miR-4635 hsa-miR-526a-5p hsa-miR-6837-5p hsa-miR-3612 hsa-miR-3529-3p hsa-miR-548am-3p hsa-miR-6832-5p hsa-miR-615-3p hsa-miR-6872-3p hsa-miR-409-3p hsa-miR-22-3p
hsa-miR-6506-5p hsa-miR-1207-5p hsa-miR-8055 hsa-miR-15b-5p hsa-miR-6763-5p hsa-miR-4455 hsa-miR-6780b-5p hsa-miR-28-5p hsa-miR-208a-5p hsa-miR-4259 hsa-miR-764 hsa-miR-1247-3p hsa-miR-190a-3p hsa-miR-4531 hsa-miR-5089-3p hsa-miR-6787-3p hsa-miR-4510 hsa-miR-4284 hsa-miR-106a-5p hsa-miR-513b-3p hsa-miR-548ao-5p hsa-miR-1827 hsa-miR-1244 hsa-miR-125b-2-3p hsa-miR-6819-5p
hsa-miR-519e-3p hsa-miR-6133 hsa-miR-4725-3p hsa-miR-6509-5p hsa-miR-10b-5p hsa-miR-483-5p hsa-miR-4659a-3p hsa-miR-556-3p hsa-miR-548az-5p hsa-miR-548as-3p hsa-miR-4265 hsa-miR-3064-5p hsa-miR-5787 hsa-miR-450a-1-3p hsa-miR-185-5p hsa-miR-4310 hsa-miR-4689 hsa-miR-181a-5p hsa-miR-302b-3p hsa-miR-4777-5p hsa-miR-101-5p hsa-miR-2115-5p hsa-miR-6747-3p hsa-miR-6788-5p hsa-miR-5571-5p
hsa-miR-3170 hsa-miR-6731-5p hsa-miR-18a-5p hsa-miR-497-5p hsa-miR-6865-5p hsa-miR-513b-5p hsa-miR-3714 hsa-miR-4269 hsa-miR-1245b-3p hsa-miR-4643 hsa-miR-5690 hsa-miR-16-5p hsa-miR-372-3p hsa-miR-942-5p hsa-miR-6504-3p hsa-miR-545-3p hsa-miR-4447 hsa-miR-490-3p hsa-miR-4295 hsa-miR-5192 hsa-miR-1909-3p hsa-miR-3165 hsa-miR-874-3p hsa-miR-21-3p hsa-miR-6722-3p
hsa-miR-134-5p hsa-miR-3927-3p hsa-miR-6732-5p hsa-miR-92a-2-5p hsa-miR-17-5p hsa-miR-6858-5p hsa-miR-6721-5p hsa-miR-4454 hsa-miR-421 hsa-miR-6786-3p hsa-miR-4732-5p hsa-miR-4667-3p hsa-miR-3665 hsa-miR-423-3p hsa-miR-593-5p hsa-miR-363-5p hsa-miR-605-3p

microRNA set: mitotic G2 DNA damage checkpoint signaling (GO:0007095)
